# contractures, pterygia, and spondylocarpotarsal fusion syndrome 1A

Organism: Xenopus laevis
Source: Alliance of Genome Resources disease annotations
Evidence codes: IEA electronic annotation

A contractures, pterygia, and spondylocarpotarsal fusion syndrome that is characterized by contractures of proximal and distal joints, pterygia involving the neck, axillae, elbows, and/or knees, as well as variable vertebral, carpal, and tarsal fusions and short stature and that has material_basis_in heterozygous mutation in the MYH3 gene on chromosome 17p13.

Associated genes (2):
- myh3.L (myosin, heavy chain 3, skeletal muscle, embryonic L homeolog): implicated via orthology, IEA based on MYH3 (Hsa)
- myh3.S (myosin, heavy chain 3, skeletal muscle, embryonic S homeolog): implicated via orthology, IEA based on MYH3 (Hsa)

Identifier: DOID:0081321
Synonyms: autosomal dominant multiple pterygium syndrome; contractures, pterygia, and variable skeletal fusions syndrome 1A; CPSFS1A; CPSKF1A
Parent terms: is a autosomal dominant disease; is a contractures, pterygia, and spondylocarpotarsal fusion syndrome
